Compound: L-765,314
Species: Homo sapiens
Database: Probes & Drugs

Targets (9):
- KDM4E (lysine demethylase 4E): biochemical pActivity 4.55
- ALDH1A1 (aldehyde dehydrogenase 1 family member A1): biochemical pActivity 4.9
- MTOR (mechanistic target of rapamycin kinase): cellular pActivity 4.66
- PMP22 (peripheral myelin protein 22): biochemical pActivity 4.47
- MAPT (microtubule associated protein tau): biochemical pActivity 5.05
- HPGD (15-hydroxyprostaglandin dehydrogenase): biochemical pActivity 4.5
- LMNA (lamin A/C): biochemical pActivity 5.0
- GMNN (geminin DNA replication inhibitor): biochemical pActivity 4.65
- NPSR1 (neuropeptide S receptor 1): biochemical pActivity 4.9
